viral meningitis
Homo sapiens, Harmonizome dataset DISEASES Text-mining Gene-Disease Association Evidence Scores

Set type: disease
Association: gene-disease associations from automated text-mining of biomedical literature
Measurement: association by text-mining

Genes (120):
CRP, ADA, CXCL8, CA10, IL6, ALB, TNF, CD79A, IL1B, ALKBH1, LYZ, CA9, S100B, CD4, FTL, FTH1, ENO2, TDP2, RICTOR, NLRP3, TRIO, SCPEP1, CXADR, IFNA1, TREM1,
CXCL10, TIMP1, SAA1, C1QTNF12, YWHAH, YWHAG, CA4, CNR1, MAG, HP, CNST, HPR, MMP9, IRF6, TNFRSF1B, CCL18, SEPTIN1, IL2, PTGDS, B2M, DPT, CD14, DPEP1, KAT8, PPAN,
CSPG5, SATB2, IL1RN, GPI, NT5C2, MBP, AGAP3, RIGI, CD19, ICAM1, CXCL3, MMP2, HSPG2, IL1R2, FBLN1, CA13, PDIA3, CCL15, YWHAE, AVP, SCARB2, CCN4, SOD2, CCL2, TIMP2,
ITK, CTSH, SCAI, CCL3, NRGN, LTF, MAVS, CD8A, THPO, FBLIM1, AGPS, IL16, AZU1, ANXA4, CCL4L2, CA6, CCL4L1, GET4, CD55, DPYSL5, TGFB1, CXCL1, IFNAR1, LTA, APOA4,
CAV2, KIR2DL3, OR10K1, CCL8, LDHC, TIMP4, HMGB1, WEE1, NTSR1, PITX1, C1R, IFNGR1, HSD11B2, SAA2, MOG, WNT1, CXCL11, EXTL3, TNFRSF18, CXCL5
